Panel: Oligodontia
Organism: Homo sapiens
Source: PanelApp Australia gene panels (green: diagnostic grade; amber: borderline; red: low evidence)
This panel was developed and is maintained by VCGS.
Parent terms: is a Dysmorphic and congenital abnormality syndromes

Genes on the panel (15):
- AXIN2 (axin 2): green, (monoallelic; Oligodontia-colorectal cancer syndrome, MIM# 608615) PMID:15042511 PMID:21626677
- EDA (ectodysplasin A): green, (x-linked; Ectodermal dysplasia 1, hypohidrotic, X-linked MIM#305100; Tooth agenesis, selective, X-linked 1 MIM#313500) PMID:27144394 PMID:8696334
- EDAR (ectodysplasin A receptor): green, (both monoallelic and biallelic (but biallelic mutations cause a more severe disease form); autosomal dominant hypohidrotic ectodermal dysplasia MONDO:0015884; autosomal recessive hypohidrotic ectodermal dysplasia MONDO:0016619) PMID:10431241 PMID:20301291
- EDARADD (EDAR associated via death domain): green, (both monoallelic and biallelic (but biallelic mutations cause a more severe disease form); autosomal dominant hypohidrotic ectodermal dysplasia MONDO:0015884; autosomal recessive hypohidrotic ectodermal dysplasia MONDO:0016619) PMID:20301291 PMID:34219261
- GJC1 (gap junction protein gamma 1): amber, (monoallelic; atrioventricular block MONDO:0000465, GJC1-related) PMID:28705318 PMID:36979038
- GREM2 (gremlin 2, DAN family BMP antagonist): amber, (monoallelic; Tooth agenesis, selective, 9 MONDO:0014999) PMID:26416033 PMID:28992378
- IKBKG (inhibitor of nuclear factor kappa B kinase regulatory subunit gamma): green, (x-linked; Ectodermal dysplasia and immunodeficiency 1, MIM# 300291; Immunodeficiency 33 , MIM#300636)
- KRT17 (keratin 17): green, (unknown)
- LEF1 (lymphoid enhancer binding factor 1): red, (monoallelic; Ectodermal dysplasia 17 with or without limb malformations, MIM# 621224)
- LRP6 (LDL receptor related protein 6): green, (unknown)
- MSX1 (msh homeobox 1): green, (unknown; Tooth agenesis, selective, 1, MONDO:0007129)
- PAX9 (paired box 9): green, (monoallelic; Tooth agenesis, selective, 3 - MIM#604625) PMID:10615120 PMID:16479262
- SMOC2 (SPARC related modular calcium binding 2): green, (biallelic; Dentin dysplasia, type I, with microdontia and misshapen teeth, MIM# 125400) PMID:22152679 PMID:23317772
- WNT10A (Wnt family member 10A): green, (both monoallelic and biallelic (but biallelic mutations cause a more severe disease form); Odontoonychodermal dysplasia 257980 AR; Schopf-Schulz-Passarge syndrome 224750 AR) PMID:19559398 PMID:30426266
- WNT10B (Wnt family member 10B): green, (monoallelic; Tooth agenesis, selective, 8	MIM#617073) PMID:27321946 PMID:29364501
